ZBTB6 (zinc finger and BTB domain containing 6)
Homo sapiens, ChEA3 tissue library, brain

Content: genes co-expressed with the factor in samples of this tissue

Co-expressed genes (300):
HSPA8P19, RP1-66H9.1, TEX56P, RP11-381E24.4, ENTPD8, GRPEL2, OR2AE1, SHLD3, PTPRG, CEP68, GSKIP, RBM11P1, RP3-521E19.3, LL0XNC01-240C2.1, HSPA13, RP11-973N13.5, ZNF559, UBE2V1P11, RLIM, TMED7, RAP2C, EIF4B, SPRY3, SLC22A2, USP9X,
EXO1, MSL2, GFM2, ADAM30, ELMOD2, NUP153, HNRNPH1, NUDT21, MIB1, HMGB3P23, CANX, BHLHE22, VTA1, NUFIP2, C22orf42, CEP170, TUSC3, ZNF28, CTC-421K24.1, TNKS2, OR55B1P, PGAM1P6, AKR1C5P, TULP4, CKAP5,
PLCG2, CLCN3, DUX4L51, KB-288A10.17, NIPSNAP3B, RP11-574M7.1, RP11-457M11.6, SCYL2, ATAD1, RP11-211N8.6, CRIM1, LIN7C, ROBO1, GFPT1, SNX19P3, CTNNB1, TOP2B, SCAF8, SESN3, FBXO30, LLNLF-176F2.1, EIF5A2, ARHGAP5, FAR1, TNPO1,
AFF4, ULBP1, GNB4, TMEM263, RNASEH1P1, EFTUD2, DIP2B, CSDE1, NRAS, PANK3, FEM1B, SUB1, MASTL, MARCHF3, SSX13P, QKI, SRBD1, BMS1P16, SPATA32, ZFP30, IPO7, AC010095.6, SGCB, HMX2, HIPK3,
TAOK1, G3BP2, STX12, ACSL4, ZNF638, B3GALNT1, MANEA, COPS2, ARL5B, CAND1, RP11-598P20.3, DDX6, KIAA1143, RUFY3, ATL2, CYP4F30P, KDSR, HMGN1P15, AC097721.1, IFTAP, CACNA2D1, SMCHD1, LIFR, RP11-109N23.5, THAP12P1,
ANKRD20A18P, FCMR, ZDBF2, CDC42, TTC3, RP11-268I9.1, ZNF91, CLTC, GOLT1B, TM9SF3, FAM199X, KIFBP, KLHL24, DIPK2A, RP11-117N2.2, ZNF451, FHIP2A, ARK2N, MATR3, DNAJC10, AC011043.1, CGGBP1, MAP3K2, RPL21P134, PTAR1,
MAPK8, RPS3A, SLC25A46, FNBP1L, RBM27, ADAM10, GRAMD4P2, RIMBP3C, ZNF34, BIRC6, ARL15, SPAG9, SNAP23, SCN3A, EPRS1, HECTD1, PJA2, KLF12, AGPS, LYSMD3, ENSAP1, KIDINS220, ZBTB44, CHD9, ZNF697,
SACS, NF1, MEX3C, DUX4L34, RC3H2, ESCO1, BRWD3, FAM184A, CMPK1, GARIN3, MEST, PRKD3, H2AC6, CSNK1A1L, ZNF736P1Y, ZZZ3, CDK17, FGF7, XPR1, NRIP1, SIN3A, ZBTB41, CDK4P1, ZC3H12C, RFX3,
TRIM67, ZKSCAN4, SGCE, H2BC5, HCK, SCARB2, BNIP3P27, PCMTD1, LHX9, CYP51A1, ROBO2, KIF5B, SP3, JMY, GNG2, PHETA2, DNAJB14, ZKSCAN8, SERTAD4BP, PRKAR1A, AP002414.1, HAPSTR1, ADGRL3, ZNF624, UBQLN1,
SH3BGRL2, TRIM2, RP11-401E5.2, TET2, CTNND1, VPS13C, COX6CP12, SLC38A2, ARHGAP30, EIF5, FAM135A, SIPA1L2, BMS1P9, SLC5A5, TIPRL, PTEN, VPS41, SET, H2BC12, LAPTM4A, MMD, CPD, IRS4, GABRB3, H2BC7,
CD46, GPX6, SUPV3L1, ANKRD50, MAP2, AKT3, ASAH2B, CHD7, NCKAP1, RNGTT, AC008074.5, DTX2P1, TJP1, ELF2, NAA11, PCDHB12, BTBD1, OPA1, RP3-343K2.4, NBPF5P, ATF2, SIGLEC27P, PARP8, PLPPR1, NUP205,
ARL6IP1, MED13, CSRNP3, MTPN, MGAT5, FBXL13, RCBTB2P1, NEO1, RP11-1134I14.2, RESF1, WDFY3, RLF, EIF4G2, PLG, CCNG1, GDI2, SLK, EIF4E, NBAS, SEC23A, SUCO, TRIP12, ABI1, STRN, FAT3
